# AMPA glutamate receptor complex

Organism: Homo sapiens
Source: Harmonizome dataset GO Cellular Component Annotations 2025
Set type: cellular component
Association: gene-cellular component associations from curated gene annotations
Measurement: association by literature curation

Genes (23):
ABHD6, CACNG2, CACNG3, CACNG4, CACNG5, CACNG7, CACNG8, CNIH2, CNIH3, GRIA1, GRIA2, GRIA3, GRIA4, GRID1, GRID2, LLGL1, OLFM2, SHISA6, SHISA7, SHISA8, SHISA9, VWC2, VWC2L

Link: http://amigo.geneontology.org/amigo/term/GO:0032281
